Gene set: Epilepsy, Temporal Lobe
Species: Homo sapiens
Database: Enrichr library DisGeNET
Set type: genes associated with a disease
Resource: https://www.disgenet.org

Genes (180):
1-FEB, 2-FEB, ABCB1, ACE, ACOT7, ACTB, ADD1, ADK, ADRA2A, AGT, AK2, APOE, AQP4, AVP, BCL2, BDKRB1, BDKRB2, BDNF, BIN1, C3, CACNA1A, CALM1, CALM2, CALM3, CASP1,
CASP3, CCL3, CCL4, CDC42, CNR1, CPA6, CRH, CRHBP, CTSD, CXCR4, CYFIP1, DAP, DAPK1, DBN1, DBP, DEPDC5, DFFB, DLG4, DPYSL2, DTNBP1, EGR2, EIF2S1, ESR1, FAM3C, FAS,
FHL2, FYN, GABBR1, GABBR2, GABRA1, GABRA2, GABRB2, GABRB3, GAL, GJA1, GLRA3, GLS2, GLUD1, GLUL, GNA14, GPHN, GRIA1, GRIA2, GRIA3, GRIK1, GRIK2, GRIK5, GRIN1, GRIN2A, GRIN2B,
GRM1, GRM2, GRM3, GRM4, GRM5, HAP1, HCN1, HCN2, HMGB1, HTR1A, HTR2A, ICAM1, IL1A, IL1B, IL1RN, IL2, IL7, JRK, KCNA1, KCNA3, KCNC4, KCND2, KCNJ10, KCNK2, KCNQ3,
KDR, KLK1, LETM1, LGI1, MAP2, MAPK8IP3, MBP, MDM2, MGAT1, MIR134, MIR146A, MIR204, MIR221, MIR222, MIR27A, MIR876, MT-CO3, MTOR, NFE2L2, NFKB1, NLRP1, NOS1, NPY, NPY1R, NPY2R,
NSF, NTRK2, P2RX4, P2RX7, PAG1, PDYN, PLD1, PLD2, PRDX1, PRICKLE1, PRNP, PSEN2, PTGS2, PTPRZ1, RBFOX1, RELN, RGMA, RTN4, SCN1A, SCN1B, SCN2A, SCN7A, SHH, SLC12A2, SLC12A5,
SLC16A1, SLC1A1, SLC1A2, SLC2A1, SLC6A1, SLC6A4, SLC6A9, SLIT2, SNX25, SOD1, SOX2, SPAST, SST, SSTR2, TBC1D9, TEK, THOP1, TLN2, TNF, TNFRSF10A, TNFRSF1A, TNFSF10, TP53, TRPV1, TSPO,
UBQLN1, VDAC2, VDR, VEGFA, VPS13A
